Organism: Homo sapiens
Source: ChEA3 tissue library, skin
Content: genes co-expressed with the factor in samples of this tissue

Co-expressed genes (300):
PPP1R9B ZNF865 MAPKAPK2 SORBS3 MLLT1 NCOR2 ABL1 GNAI2 NUCB1 ARHGDIA INF2 RAB5C RIN3 SRC TNFRSF1A AP2A1 CIC TMEM184B MEF2D MGRN1 PNPLA2 PACS1 MTSS2 TNRC18 ATN1
PPP1R12C GRINA SCAF1 SSBP4 PPP6R1 PLXNB2 BTBD2 MGAT4B PRKACA EML3 REXO1 GNA11 NDST1 CLPTM1 WDTC1 TLE5 RELA SKI CTDSP1 RAI1 HSPG2 SDF4 SLC38A10 RAB11FIP3 SBNO2
SZRD1 AKT2 MYO1C CHD3 ARHGEF2 PTPN23 CUEDC1 FURIN CTDSP2 AKT1 RAB11B FBRS ERF FZR1 STARD3 SELENON ZDHHC1 ADCY3 GNB2 SUN2 LMF2 FLNA ZC3H7B CCDC106 RAB35
HSF1 SIX5 ATXN7L3 CD151 TSC22D4 DAPK3 CDC42BPB MGAT1 WIZ TMEM259 CYB5R3 SEPTIN9 SIN3B LZTS2 MED16 TSPAN4 GJD3 SCYL1 FKBP8 TBC1D9B AP2A2 PIEZO1 PPP1R18 MED15 DLST
OSBPL5 SLC39A13 PLEKHM2 PCNX3 BCL9L ZNF358 KIRREL1 SLC4A2 MMP14 TFE3 ZYX A4GALT ZBTB45 EVI5L MAPK7 LTBP3 ACTN4 PTMS LASP1 RANBP3 TP53I13 ZC3H3 DVL3 PFKL CHMP4B
ADD1 CNOT3 PKN1 G6PD BCAR1 ADGRA2 RIPOR1 MEGF8 PIP5K1C CARM1 CORO1B ANKRD52 CD81 ZNF653 ZFAND3 TGFB1 HGS CIZ1 INPPL1 SYDE1 CRTC2 GNB1 DAB2IP P4HB VPS37C
TLN1 TMEM240 ABCA2 GBF1 HNRNPUL2-BSCL2 SYMPK TBKBP1 AEBP1 RRBP1 CDC42EP1 PLXND1 EHBP1L1 CDIPT USP20 RAB1B THRA LAMP1 TNS2 OGFR MAP2K2 SUPT6H IRF2BP1 PTK7 CSK ZNRF2P1
RAPGEF1 GSK3A UPF1 SCAMP4 LMNA GNAS DMPK RXRB PNPLA6 AKT1S1 CASKIN2 MAP7D1 ELK1 CAMTA2 BAG6 ATXN2L CENPB BIN1 MAST2 PRKCSH ZER1 CSNK1G2 FAAP100 MAN2B1 EPN1
CCDC61 LRP10 USF2 GNA12 PEA15 LAMB2 TAOK2 RP11-1212A22.1 KLF16 LRP1 HDAC7 ARHGEF1 STRN4 SCARF2 CRTC1 BAHCC1 COL16A1 CTDNEP1 PHC2 ZMIZ2 TMEM94 MAF1 MRTFA CLIP2 ZNF512B
GIT1 MRC2 MPRIP CDK16 ATP6V0C INTS1 INTS15 PDLIM7 EHD1 MTA1 TRAF7 ANAPC2 SART1 PGAP6 RALY DYRK1B NFIX MED25 GLIS2 MAFK STAT6 DLG4 CSNK1D ARAP1 SYVN1
NELFB TESK1 PIK3R2 DLGAP4 ZNF316 BCL3 HNRNPUL1 GRN SNRNP70 MXD4 EPHX1 ZNF777 OTUD5 UBXN6 TMEM250 LRFN4 ECE1 LRP3 SLC75A1 STK11 OS9 MICALL2 SF3A2 MBD3 CALM3
MAP2K7 CTSZ CD99L2 ARHGEF25 ATG9A DGKZ RNPEPL1 QSOX1 PKD1 MYH9 CHPF2 CAPN15 NPEPL1 SBF1 LRP5 SLC16A3 RP11-958N24.1 RABL6 FLOT1 PLD3 CHPF YKT6 PLOD3 EMILIN1 RIC8A

Transcription factor: RARA (retinoic acid receptor alpha)
